# PDS5A

Organism: Homo sapiens
Source: Enrichr library BioPlex 2017
Set type: proteins that physically interact with the named protein or belong to its complex
Resource: http://bioplex.hms.harvard.edu/

Genes (18):
SIGLECL1, BSG, SCN2B, BCL2L1, SLC30A4, LPAR4, GYPB, CD70, LYPD3, APLNR, RAD21, LAMP3, MAS1, VIPR2, SLC15A1, RP2, NT5E, CD83
